Organism: Homo sapiens
Source: Orphanet rare diseases and associated genes

Associated genes (3):
- HBA1 (hemoglobin subunit alpha 1): role in the phenotype, PMID:18249014 PMID:25690803 PMID:34434372
- HBA2 (hemoglobin subunit alpha 2): role in the phenotype, PMID:18249014 PMID:25690803 PMID:34434372
- HBB (hemoglobin subunit beta): disease-causing germline mutation(s), PMID:18249014 PMID:25690803 PMID:34434372

Disease: Heterozygous beta-thalassemia intermedia with supernumerary alpha-globin gene
Identifier: ORPHA:715143
Parent terms: is a Beta-thalassemia
